# L-glutamine:phenylpyruvate transaminase activity

Organism: Xenopus tropicalis
Source: Gene Ontology annotations
Aspect: molecular function
Evidence codes: IEA electronic annotation

Catalysis of the reaction: 3-phenylpyruvate + L-glutamine = 2-oxoglutaramate + L-phenylalanine.

Genes annotated directly (1):
- kyat1 (kynurenine aminotransferase 1): enables, IEA

Identifier: GO:0047316
Synonyms: glutamine-phenylpyruvate aminotransferase activity; glutamine-phenylpyruvate transaminase activity
Parent terms: is a amino acid transaminase activity
